Set: synaptic vesicle membrane organization (GO:0048499)
Species: Drosophila melanogaster
Database: FlyEnrichr library GO Biological Process GeneRIF Predicted zscore
Set type: genes predicted for the term from their co-expression with genes already linked to it

Genes (135):
14-3-3zeta, 2mit, 5-HT1A, 5-HT2B, Ace, Actbeta, Ae2, AGO1, Alk, alphaSnap, aPKC, Aplip1, Appl, Atpalpha, bchs, beat-Ia, brp, bun, Cadps, CaMKII, CASK, Cds, chn, cmpy, comt,
Cow, cpo, cpx, CRMP, Csas, Csp, Dap160, Ddc, Dh44-R1, dlg1, dnc, Dop1R1, Dop1R2, Drep3, Drep4, Dscam2, eIF4EHP, elav, ey, FMRFaR, fred, futsch, fwe, Gad1, Galphao,
Galphaq, Gfrl, Ggamma1, hook, Hr3, Hs3st-A, Hs3st-B, jeb, Klp64D, Klp68D, lap, Lar, Lis-1, List, Lrp4, Lrrk, mei-P26, mGluR, miple1, Nep3, Nf1, ninaB, Nlg2, Nlg3, Nrx-1,
nSyb, nwk, Oamb, Octalpha2R, pan, Pde6, pHCl-1, PIP4K, Pka-C1, Plc21C, pre-mod(mdg4)-AD, ps, Pur-alpha, Pvf3, Rab3, RabX4, Rbfox1, Rbp, rdgB, repo, rg, Rh7, RhoGAPp190, robo3, Rop,
rut, Scgbeta, Schip1, Sema1a, Shal, shep, shi, side, Sik2, slgA, Snap25, sNPF, sns, stmA, Syn, Synj, Syt1, Syt4, Tace, tau, TBPH, Ten-a, ths, TkR86C, Tob,
tow, toy, Trhn, Tusp, unc-104, unc-13, VGlut, Vha100-1, wit, Zyx
